dol-P-Man:Man(1)GlcN-acyl-PI alpha-1,6-mannosyltransferase activity
Rattus norvegicus, Gene Ontology annotations

Catalysis of the transfer of an alpha-D-mannosyl residue from dolichol-P-mannose to Man(1)-GlcN-acyl-PI, forming an alpha-(1->6)-D-mannosyl-D-mannose linkage. This transfers the second mannose to the GPI precursor.

Identifier: GO:0120563
Synonyms: glycosylphosphatidylinositol-mannosyltransferase II activity; GPI-MT-II activity
Parent terms: is a alpha-1,6-mannosyltransferase activity; is a GPI mannosyltransferase activity
Aspect: molecular function
Evidence codes: IBA biological aspect of ancestor; ISO sequence orthology

Genes annotated directly (1):
- Pigv (phosphatidylinositol glycan anchor biosynthesis, class V): enables, IBA; ISO
